EEF1B2
Homo sapiens, Enrichr library huMAP

Set type: proteins that physically interact with the named protein or belong to its complex
Resource: http://proteincomplexes.org/

Genes (72):
- RPL9 (ribosomal protein L9)
- RPS19 (ribosomal protein S19)
- RPL35 (ribosomal protein L35)
- RPL12 (ribosomal protein L12)
- RPL7A (ribosomal protein L7a)
- RPS18 (ribosomal protein S18)
- RPL23 (ribosomal protein L23)
- RPS26 (ribosomal protein S26)
- RPL23A (ribosomal protein L23a)
- IGF2BP1 (insulin like growth factor 2 mRNA binding protein 1)
- EEF1G (eukaryotic translation elongation factor 1 gamma)
- RPL18 (ribosomal protein L18)
- HSP90AB1 (heat shock protein 90 alpha family class B member 1)
- RPLP1 (ribosomal protein lateral stalk subunit P1)
- RPS15 (ribosomal protein S15)
- RPL10 (ribosomal protein L10)
- RPL36 (ribosomal protein L36)
- RPL10A (ribosomal protein L10a)
- RPS16 (ribosomal protein S16)
- RPS25 (ribosomal protein S25)
- EEF2 (eukaryotic translation elongation factor 2)
- RPL32 (ribosomal protein L32)
- PES1 (pescadillo ribosomal biogenesis factor 1)
- RPS13 (ribosomal protein S13)
- YBX1 (Y-box binding protein 1)
- EEF1A1 (eukaryotic translation elongation factor 1 alpha 1)
- RPS15A (ribosomal protein S15a)
- RPL21 (ribosomal protein L21)
- RPS3 (ribosomal protein S3)
- RPL27A (ribosomal protein L27a)
- RPS20 (ribosomal protein S20)
- RACK1 (receptor for activated C kinase 1)
- RPL14 (ribosomal protein L14)
- RPL3 (ribosomal protein L3)
- RPL13 (ribosomal protein L13)
- RPS23 (ribosomal protein S23)
- NOP10 (NOP10 ribonucleoprotein)
- RPLP0 (ribosomal protein lateral stalk subunit P0)
- RPL11 (ribosomal protein L11)
- RPS3A (ribosomal protein S3A)
- RPL22 (ribosomal protein L22)
- RPL30 (ribosomal protein L30)
- RPS11 (ribosomal protein S11)
- RPL13A (ribosomal protein L13a)
- RPS14 (ribosomal protein S14)
- TUFM (Tu translation elongation factor, mitochondrial)
- RPL8 (ribosomal protein L8)
- RPL27 (ribosomal protein L27)
- RPS6 (ribosomal protein S6)
- HADHA (hydroxyacyl-CoA dehydrogenase trifunctional multienzyme complex subunit alpha)
- RPS8 (ribosomal protein S8)
- NACA2 (nascent polypeptide associated complex subunit alpha 2)
- RPL6 (ribosomal protein L6)
- MTHFD1 (methylenetetrahydrofolate dehydrogenase, cyclohydrolase and formyltetrahydrofolate synthetase 1)
- HNRNPU (heterogeneous nuclear ribonucleoprotein U)
- RPS9 (ribosomal protein S9)
- RPS4X (ribosomal protein S4 X-linked)
- RPS7 (ribosomal protein S7)
- RRP15 (ribosomal RNA processing 15 homolog)
- RPLP2 (ribosomal protein lateral stalk subunit P2)
- ATP5F1A (ATP synthase F1 subunit alpha)
- RPL7 (ribosomal protein L7)
- EEF1A2 (eukaryotic translation elongation factor 1 alpha 2)
- NHP2 (NHP2 ribonucleoprotein)
- EIF3B (eukaryotic translation initiation factor 3 subunit B)
- RPL31 (ribosomal protein L31)
- RPL18A (ribosomal protein L18a)
- RPL4 (ribosomal protein L4)
- BTF3 (basic transcription factor 3)
- VARS1 (valyl-tRNA synthetase 1)
- EEF1D (eukaryotic translation elongation factor 1 delta)
- RPS27L (ribosomal protein S27 like)
